Organism: Homo sapiens
Source: Harmonizome dataset Pathway Commons Protein-Protein Interactions
Set type: interacting protein
Association: protein-protein associations from low-throughput or high-throughput protein-protein interaction data
Measurement: association by data aggregation

Genes (3):
- TRIP13 (thyroid hormone receptor interactor 13)
- COIL (coilin)
- FFAR2 (free fatty acid receptor 2)

Gene set: CYB5R2
cytochrome b5 reductase 2. The protein encoded by this gene belongs to the flavoprotein pyridine nucleotide cytochrome reductase family of proteins. Cytochrome b-type NAD(P)H oxidoreductases are implicated in many processes including cholesterol biosynthesis, fatty acid desaturation and elongation, and respiratory burst in neutrophils and macrophages. Cytochrome b5 reductases have soluble and membrane-bound forms that are the product of alternative splicing. In animal cells, the membrane-bound form binds to the endoplasmic reticulum, where it is a member of a fatty acid desaturation complex. Alternative splicing results in multiple transcript variants. [provided by RefSeq, Nov 2014] (NCBI Entrez Gene Database, 51700)
Link: http://www.ncbi.nlm.nih.gov/gene/51700
